Gene list: TEAD4 (human)
Species: Homo sapiens
Database: Enrichr library TRANSFAC and JASPAR PWMs
Set type: genes with a predicted binding motif of a transcription factor near the promoter
Resource: http://jaspar.genereg.net/html/DOWNLOAD/

Genes (1353):
MARCHF10 SELENOF SEPTIN6 MARCHF9 SEPTIN9 AAK1 AAMDC AANAT ABCD1 ABHD6 ABL2 ABR ACAP3 ACAT2 ACBD4 ACE ACHE ACSL1 ACTB ACTG1 ACVR1 ACVR2B ADA ADAM17 ADAM8
ADAMTS7 ADCY9 ADCYAP1R1 ADGRA2 ADGRB2 ADGRL1 ADM ADNP AEBP1 AFG3L2 AGAP1 AGAP3 AGO2 AGPAT1 AGPAT2 AGPAT3 AGRN AHDC1 AHNAK2 AIG1 AJAP1 AKIP1 AKR7A2 AKT1S1 ALG12
ALKAL2 ALOX5 ALX3 ANGPTL4 ANK1 ANKH ANKRD10 ANKRD12 ANKRD33B ANKRD35 ANKRD50 ANP32B ANTXR1 AP5B1 APBB2 APH1B APIP APLP2 AQP4 ARFGEF3 ARHGAP21 ARHGAP22 ARHGAP4 ARHGAP8 ARHGDIA
ARHGEF1 ARHGEF11 ARHGEF40 ARID3A ARID3B ARL4C ARPC4 ARRDC1 ARRDC1-AS1 ARSA ASAP3 ASCC1 ASPG ASPHD1 ATM ATN1 ATP1B1 ATP23 ATP2A1 ATP2B2 ATP5F1D ATP6V1C2 ATXN1 ATXN2L ATXN7
ATXN7L2 ATXN7L3 AUP1 AUTS2 AVEN AXIN1 B3GAT1 B3GNT2 B4GALNT1 B4GALNT4 BACH1 BAD BAIAP2 BAIAP3 BARD1 BAZ1B BBC3 BBIP1 BBLN BCAM BCAP31 BCAR1 BCL11B BCL2L10 BCL3
BCOR BDNF BET1L BEX3 BHLHA15 BHLHE40 BHLHE41 BICDL1 BID BLTP3B BLVRB BMAL1 BMI1 BMP2K BMP8B BNC2 BRAF BRCC3 BRD10 BRD2 BRD3 BRF1 BRI3 BTG2 C11orf68
C1orf174 C1orf198 C1orf94 C1QL1 C2CD2 C8G C8orf58 C9orf163 CACFD1 CACNA1A CACNA1D CACNA1G CACNA1H CACNA2D2 CACNG8 CADM2 CADM4 CALM1 CAMK2B CAMK2G CAMK2N2 CAMKK2 CAPN3 CAPZB CARD19
CARHSP1 CARM1 CARNS1 CASKIN1 CASKIN2 CASP9 CAV1 CBFA2T2 CBFA2T3 CBLN1 CBS CBX2 CBX6 CBX7 CBX8 CC2D2B CCDC112 CCDC148 CCDC154 CCDC40 CCDC77 CCDC78 CCDC85C CCDC92 CCM2
CCNB2 CCND3 CCNE1 CCNF CCNJL CCNK CCNQ CCZ1 CD276 CD83 CDC42BPB CDC42EP1 CDCA2 CDCA4 CDH11 CDH15 CDH23 CDHR5 CDK9 CDKN1C CDYL CDYL2 CEBPE CENPBD1P CENPV
CEP112 CEP170B CEP55 CERK CERS4 CFAP91 CHCHD7 CHD4 CHD6 CHRNA7 CHTF18 CIC CIPC CITED2 CLCF1 CLCNKB CLK4 CLMN CLN8 CLU CLUL1 CMIP CNOT4 CNPPD1 CNTN4
COBL COL11A2 COL18A1 COL6A1 COL7A1 CORO1A CORO1B COX6B2 CPLX1 CPNE7 CREBBP CRLF1 CRMP1 CRTC3 CRYZL1 CSTB CTCFL CTDSPL CTNNA1 CTNNAL1 CUTA CUX1 CXCR4 CYB561 CYB5R1
CYBA CYBC1 CYC1 CYGB CYP1A1 CYRIA CYTH1 DAP DAPK3 DBN1 DBP DCAKD DCHS1 DDX25 DENND10 DENND2B DENND3 DES DFFB DGKD DGKK DGKQ DIDO1 DIO3 DIP2C
DIPK1B DIRAS1 DIS3L DKK3 DLC1 DLGAP4 DLL1 DMAC1 DMC1 DNAAF9 DNAJA1 DNAJA4 DNAJC16 DNER DNMT3A DNPEP DORIP1 DPEP1 DPP10 DPP9 DPPA5 DPYSL2 DPYSL4 DRD2 DSP
DUS4L DUSP10 DUX4 DUX4L2 DUX4L3 DUX4L4 DUX4L5 DUX4L6 DUX4L7 DUX4L8 DVL1 DYNC1H1 DYNLL1 DYNLL2 DYRK1A DYRK2 E2F2 E2F8 EBPL ECHS1 ECI2 EDA2R EEF1A2 EEF1D EEFSEC
EFHD2 EFR3B EGLN2 EGR3 EHBP1L1 EIF4E3 EIF4EBP1 EIF4G1 EIF5A ELF4 ELMO3 EMD EMID1 EML3 EML4 EMX1 ENAH ENO3 ENOPH1 ENPP1 ENTPD8 EOLA1 EOLA2 EP300 EPB41
EPB41L4A ERBB4 ERF ESPN ESRRA ETFB EYA4 EZH2 EZR F8A1 FAH FAM120A FAM120C FAM177A1 FAM20C FAM53A FAM78A FAM86B1 FANCE FASN FBLIM1 FBN3 FBXL13 FBXL16 FBXL19
FBXL20 FBXL4 FBXO11 FBXO33 FBXO44 FBXW7 FCHSD2 FDXR FERMT2 FGF19 FGF8 FGFR4 FGFRL1 FHIP1A FHL3 FHOD3 FKBPL FLNA FLNC FLT4 FMNL1 FN1 FNBP1L FNDC5 FOS
FOXE1 FOXG1 FOXN3 FOXN4 FOXO3 FOXO4 FPGS FRS2 FRS3 FRZB FUOM FXYD7 FZD10 FZD4 GABRD GADD45G GAL3ST3 GALNT9 GAREM2 GATA3 GCNA GDF10 GDF11 GDI1 GEMIN4
GFI1 GFRA2 GGA1 GGN GIPC1 GJA3 GK GLB1 GLB1L2 GLI4 GMPR2 GNA12 GNAO1 GNAS GNG4 GNG7 GNL3L GP1BB GPC1 GPIHBP1 GPR137 GPR153 GPR155 GPR161 GPR173
GPR37 GPRC5B GPRC5C GPS1 GPSM1 GRHL1 GRIA3 GRIN2C GRM2 GRM8 GRTP1 GSE1 GTF2IRD1 GTPBP1 H3-3A HAGHL HAND2 HAUS3 HBM HCN2 HDAC10 HDHD3 HERC4 HERC5 HES1
HES6 HES7 HEY1 HIC1 HID1 HIP1R HIPK2 HIVEP1 HMGA1 HMGB2 HMGN1 HOMER2 HOMER3 HOOK1 HP1BP3 HPCAL1 HRH3 HS2ST1 HSD11B2 HSPA12B HSPA1A HTT HVCN1 ICOSLG ID2
IFI27L2 IFNLR1 IFRD1 IFT140 IFT25 IGF1R IGF2 IGF2BP1 IGF2BP2 IGSF8 IHH IKBKG IL6ST IMPA2 IMPDH1 ING1 INPP5A INPPL1 INSC INSM1 INSR INSYN1 IQCH IQSEC1 IQUB
IRAK4 IRF1 IRF2BP2 IRF5 IRS1 IRS2 IRX1 IRX2-DT IRX3 ISLR2 ISOC2 ITGA7 ITGB1 ITIH5 ITPKA ITPR3 JADE2 JAK1 JAKMIP1 JARID2 JPH3 JUN JUNB KANSL1 KAT6A
KAT6B KAZN KBTBD2 KCNB1 KCNC1 KCNC3 KCNC4 KCND1 KCND2 KCNH2 KCNH6 KCNIP1 KCNIP2 KCNJ10 KCNJ11 KCNJ4 KCNK13 KCNK9 KCNQ1 KCNQ4 KCNT1 KCTD11 KCTD15 KCTD19 KCTD7
KDM2A KHDRBS3 KIAA0040 KIAA1755 KIAA1958 KIDINS220 KIF1A KIF26B KIFC2 KLC4 KLF10 KLF11 KLF12 KLF15 KLF16 KLF3 KLF4 KLF7 KLHL17 KLHL25 KLHL26 KLHL29 KMT2A KMT2C KMT5B
KNDC1 KRABD3 KSR2 LAMA1 LAMTOR2 LAMTOR3 LARGE1 LBH LENG8 LEPR LEPROT LFNG LGALS7B LHX3 LIMK1 LLGL2 LMBR1 LMF2 LMNB1 LMTK1 LNX2 LOC100127983 LOC388588 LOC441617 LOXL3
LOXL4 LPAR1 LRAT LRFN4 LRP11 LRP3 LRRC14 LRRC17 LRRC24 LRRC27 LRRC3 LRRC4 LRRC42 LRRC45 LRRC4B LRRFIP1 LRTOMT LSS LTBP3 LY6H LYL1 LZTS2 MACF1 MADD MAFA
MAFF MAFK MAGEA11 MANEAL MAOA MAP3K21 MAPK11 MAPK12 MAPK15 MAPKAPK2 MAX MAZ MBD3 MBOAT7 MCOLN2 MCRIP1 MDK MED13L MEF2C MEGF8 MEIS2 MEMO1 METAP1 METRNL METTL26
METTL27 MFGE8 MFNG MGAT4A MIA3 MICALL2 MIDN MLLT6 MMGT1 MMP17 MMP23B MN1 MNS1 MNT MOB1B MORF4L1 MPDU1 MPPED1 MRPL14 MRPL23 MRPL41 MRPS2 MSI2 MSL1 MSL3
MTMR1 MUC1 MVB12A MVB12B MXI1 MYADM MYCBPAP MYL10 MYL9 MYLK MYO10 NAA10 NAA50 NAB2 NAIF1 NAT14 NCAPH2 NDRG2 NDUFA11 NECAB2 NECTIN2 NEDD8 NEDD8-MDP1 NELL1 NELL2
NEO1 NETO1 NFATC1 NFATC2 NFATC3 NFATC4 NFIA NFIB NFIC NFKB2 NFYB NHERF1 NHLH1 NIBAN2 NIFK NIPA2 NKX2-1 NKX2-2 NKX2-8 NKX6-2 NLK NME3 NME4 NMRK1 NMT2
NOC2L NOG NOL4L NOTUM NOVA1 NOVA2 NPAS1 NPAS3 NPAS4 NPC2 NPHP3 NPTX1 NQO2 NR1D2 NR2F6 NR3C1 NR4A3 NRBP2 NRCAM NREP NRG3 NSUN2 NT5DC2 NT5DC3 NTF4
NUDT14 NUDT8 NUMBL NXNL2 OAZ1 ODC1 ODF2 OGFR OLFM2 OLIG2 OPN1MW OPN1MW2 OPN3 OPRK1 OPRL1 OR2S2 ORAI2 ORAI3 ORC4 OTOP2 OTX1 OVOL1 PACRG PACS2 PALM
PAOX PAQR6 PASD1 PAXIP1 PBX3 PCBP4 PCID2 PCNA PCSK4 PCSK7 PCYT2 PDE2A PDE4A PDE5A PDGFA PDGFC PDLIM7 PDP1 PDXK PELI2 PEX10 PFKFB3 PFKL PFKM PFKP
PFN1 PGAP6 PHC2 PHF1 PHF10 PHF11 PHF13 PHF21A PHF21B PHLDA2 PHOX2A PHPT1 PHRF1 PIAS3 PIGV PIM1 PIP5KL1 PITRM1 PIWIL1 PKDCC PKP2 PLA2G12A PLAAT1 PLAG1 PLCB1
PLCD3 PLCG1 PLEC PLEKHA7 PLEKHG4 PLEKHG5 PLEKHH3 PLEKHN1 PLEKHO2 PLPP2 PLPPR3 PLXDC1 PLXNB2 PLXND1 PMEPA1 PNCK PNKP PNPLA6 PNPLA7 POC5 PODXL POLR1D POLR2F POLR2J POLR2J3
POLR2L PPA1 PPARA PPARG PPDPF PPID PPP1R13B PPP1R15B PPP1R1B PPP1R26 PPP2R2A PPP2R5C PPP3R1 PPP4R4 PPP6R3 PRAC1 PRDX6 PRELID1 PRICKLE4 PRKAA2 PRKAG1 PRKAR1B PRKD2 PRMT2 PRMT2IP
PRPF40B PRR20A PRR20B PRR20C PRR20D PRR20E PRR5 PRRT1 PRRX2 PSMA1 PSMD13 PSMG2 PTBP3 PTCH1 PTCHD1 PTEN PTGR3 PTPA PTPN12 PTPN2 PTPN5 PTPRN2 PTPRS PUF60 PURG
PUS1 PUSL1 PWWP2B PXDC1 PXDN PYGL QKI QSER1 QSOX2 RAB11FIP1 RAB1A RAB20 RAB22A RAB26 RAB2B RAB42 RABEPK RAC3 RAD17 RAD21L1 RAD23A RAD54L RADIL RAE1 RALY
RAP1GDS1 RAP2A RARG RASA4 RASGRP2 RASSF4 RBBP7 RBCK1 RBFA RBFOX2 RBM10 RBM24 RBM38 RBPMS2 RCC2 RCOR2 RCOR3 RDH10 REEP6 RELA RELN REPS2 RERE RETREG2 RFNG
RFPL2 RFX3 RFX4 RGL3 RGMA RGS19 RGS4 RGS9BP RHBDD2 RHOBTB2 RIC8A RIMKLB RIMS2 RIMS3 RING1 RIOX2 RMI1 RNF208 RNF31 RNF38 RNH1 RNPC3 ROCK2 RPUSD1 RRAS2
RREB1 RRM2B RUNX1 RXRA SALL1 SAMD11 SAMD12 SAMD14 SAMD8 SAP130 SCAMP2 SCIN SCMH1 SCML1 SCN1B SCN5A SCN8A SCRIB SCRT1 SCUBE1 SCYL1 SDCCAG8 SEC16A SELENOO SEMA3F
SEMA5A SEMA7A SERTAD3 SETD3 SEZ6L2 SFMBT1 SGCE SH2D3C SH3BP2 SH3BP4 SH3PXD2B SHANK1 SHFL SHROOM2 SIK1 SIM2 SIPA1 SIRPA SIX5 SKI SKIDA1 SKIL SLAIN1 SLAIN2 SLC10A3
SLC12A7 SLC17A7 SLC18A3 SLC1A2 SLC1A4 SLC24A3 SLC25A25 SLC25A29 SLC2A11 SLC2A4RG SLC35D1 SLC38A3 SLC4A11 SLC61A1 SLC66A3 SLC6A3 SLC6A8 SLC7A10 SLC9A5 SLITRK4 SLITRK5 SMAD7 SMURF2 SNAP25 SNTA1
SNTG2 SNX16 SNX30 SOCS5 SOCS6 SOD2 SOWAHC SOX11 SOX18 SOX2 SOX5 SOX9 SP3 SP4 SPAG7 SPATA2L SPDYA SPIB SPIRE1 SPIRE2 SPNS1 SPRED3 SPRY4 SPSB1 SPSB2
SPTBN4 SRCIN1 SRPK2 SRRM4 SSBP3 SSBP4 SSC5D SSTR5 ST3GAL4 ST6GAL2 STAG2 STAG3 STAU2 STC1 STC2 STIP1 STK17B STK3 STK32A STMN1 STON1 STRA13 STRIP2 STUB1 STUM
STX16 STX17 STYXL1 SUFU SUN2 SURF2 SUSD2 SUSD3 SUSD4 SYDE1 SYNE2 TAB2 TAF8 TAF9 TAFA5 TAL2 TAMALIN TAOK1 TARDBP TARS3 TBC1D1 TBC1D10A TBC1D24 TBC1D8 TBCC
TBCD TBKBP1 TBL1XR1 TBL2 TBXA2R TBXAS1 TCF3 TCF7 TCF7L2 TCFL5 TCP11L2 TEAD4 TEF TENT4A TGIF1 TGIF2 TGIF2-RAB5IF THAP6 THEMIS2 THOC7 TLCD1 TLE2 TLE5 TLK2 TMC6
TMC8 TMEM120B TMEM121 TMEM121B TMEM131L TMEM141 TMEM158 TMEM200B TMEM216 TMEM245 TMEM253 TMEM256 TMEM38A TMEM52 TMEM59L TMEM74 TMEM74B TMEM87B TMPRSS2 TMSB10 TMSB15A TNFAIP3 TNFRSF18 TNNC1 TNS2
TONSL TOP1MT TOX TOX2 TOX4 TPM2 TPPP TPST2 TPTE TRABD TRAF3 TRAPPC2L TRAPPC5 TRAPPC8 TRIM24 TRIM28 TRIO TRIP10 TRNP1 TRPC5 TSC1 TSEN34 TSEN54 TSHZ1 TSHZ3
TSPAN14 TSPAN3 TSPAN4 TSPAN9 TSPO TSPYL2 TTC23 TTC9 TTLL12 TUB TUBB6 TUBGCP5 TVP23A TVP23C TVP23C-CDRT4 TXNDC5 TYW3 UAP1L1 UBIAD1 UBQLN4 UBTF UCKL1 UCP2 UHRF1 UNKL
UPK3A UQCRH URB2 USF3 USH1C USP22 USP25 USP28 USP34 USP49 UTF1 VCL VCY VCY1B VEGFB VIPR2 VMAC VPS9D1 VSTM2L WDR26 WDR45B WDR47 WDR72 WDR81 WDSUB1
WFS1 WIZ WNK1 WNK3 WNT6 XRCC3 YBX2 YES1 YPEL1 YPEL2 ZACN ZBED1 ZBTB12 ZBTB16 ZBTB21 ZBTB24 ZBTB34 ZBTB44 ZBTB7A ZBTB7B ZCCHC24 ZCWPW1 ZFAT ZFP28 ZFP41
ZFPM1 ZFTA ZFTRAF1 ZIC2 ZMIZ1 ZMIZ2 ZMYND19 ZNF10 ZNF200 ZNF213 ZNF276 ZNF277 ZNF319 ZNF367 ZNF480 ZNF492 ZNF512B ZNF514 ZNF592 ZNF618 ZNF664 ZNF664-FAM101A ZNF7 ZNF703 ZNF706 ZNF853
ZNRF3 ZXDC
